microRNA set: rRNA (uridine-2'-O-)-methyltransferase activity (GO:0008650)
Species: Homo sapiens
Database: miEAA, GO Annotations indirect mature

microRNAs (45):
- hsa-miR-1226-3p
- hsa-miR-1265
- hsa-miR-1343-5p
- hsa-miR-149-3p
- hsa-miR-197-3p
- hsa-miR-219b-3p
- hsa-miR-2355-3p
- hsa-miR-2392
- hsa-miR-27a-5p
- hsa-miR-302f
- hsa-miR-3150a-3p
- hsa-miR-3158-3p
- hsa-miR-3175
- hsa-miR-330-5p
- hsa-miR-370-3p
- hsa-miR-4286
- hsa-miR-4311
- hsa-miR-4651
- hsa-miR-4720-3p
- hsa-miR-4721
- hsa-miR-4728-5p
- hsa-miR-4733-3p
- hsa-miR-491-5p
- hsa-miR-506-5p
- hsa-miR-608
- hsa-miR-6500-3p
- hsa-miR-6751-5p
- hsa-miR-6752-5p
- hsa-miR-6756-5p
- hsa-miR-676-3p
- hsa-miR-6763-5p
- hsa-miR-6766-5p
- hsa-miR-6769b-5p
- hsa-miR-6785-5p
- hsa-miR-6803-5p
- hsa-miR-6825-5p
- hsa-miR-6835-5p
- hsa-miR-6842-5p
- hsa-miR-6883-5p
- hsa-miR-6893-3p
- hsa-miR-7110-5p
- hsa-miR-873-5p
- hsa-miR-892c-5p
- hsa-miR-92a-2-5p
- hsa-miR-939-5p
